microRNA set: GAUCAGG
Species: Mus musculus
Database: miEAA, miRBase Seed family mature

microRNAs (1):
mmu-miR-465d-3p
